Organism: Mus musculus
Source: Mouse Genome Informatics, Mammalian Phenotype annotations of single-gene genotypes
Further genes annotated only to more specific terms: 3258

Genes whose perturbation gives this phenotype (10):
- Gnao1 (guanine nucleotide binding protein, alpha O): Gnao1<tm4.1Lbi>/Gnao1<tm4.1Lbi> PMID:20622165
- Gnasas1 (GNAS antisense RNA 1): Gnasas1<tm1.1Hju>/Gnasas1<+> PMID:20427744
- Adamtsl2 (ADAMTS-like 2): Adamtsl2<stb>/Adamtsl2<stb> PMID:5713631
- Gnas (GNAS complex locus): Gnas<tm1Lsw>/Gnas<+> PMID:10712433
- pn (pugnose): pn/pn
- lgr (London grey): lgr/lgr
- Igf1 (insulin-like growth factor 1): Igf1<tm1.1Dlr>/Igf1<tm1.1Dlr> PMID:10537147
- dup (dumpy-Oda): dup/dup
- gri (grey intense): gri/gri PMID:11130986
- dmpy (dumpy): dmpy/dmpy PMID:7328306

Phenotype: abnormal body size
anomaly in the average body weight, height and/or length of an organism compared to controls
Identifier: MP:0003956
Parent terms: is a abnormal postnatal growth/weight/body size
Child terms with annotated genes: abnormal body height (26); abnormal body length (543); abnormal body weight (2420); increased body size (418); decreased body size (2785)
